GO term: histone H3K23ub reader activity
Species: Canis lupus familiaris
Database: Gene Ontology annotations
Description: A histone reader that recognizes a histone H3 ubiquitinated at lysine 23.
Identifier: GO:0140257
Parent terms: is a histone H3 reader activity
Aspect: molecular function
Evidence codes: IEA electronic annotation

Genes annotated directly (1):
- DNMT1 (DNA methyltransferase 1): enables, IEA
